Gene set: PMC7811140-mmc2.xlsx-HEK36me3 Down P 0 05-Gene
Species: Homo sapiens
Database: Enrichr library Rummagene signatures
Study: PMC7811140
Set type: gene sets mined from supplementary tables of open-access papers
Resource: https://rummagene.com/

Labelled down (165):
ACOT11, APRT, ARHGAP11A, ARHGEF16, ARL6IP1, ARL6IP6, ATAD2, ATP13A2, AURKB, AZIN1, BARD1, BCOR, BIRC5, CBX2, CCND1, CCNE2, CDC25A, CDKN1A, CENPI, CENPM, CENPU, CHAF1A, CKAP2L, CLSPN, CMC2,
CRYAA, DBI, DHX9, DNA2, DNMT1, DUT, E2F7, EIF2S3, EIF2S3B, EIF3D, ELN, EPHA2, ERI2, ETS1, ETV1, EXO1, F13A1, FAM151A, FAM161A, FANCI, FBXO5, FDFT1, FEN1, FIGNL1, FLNA,
FLOT1, FUS, GADD45B, GATM, GNAS, GON7, HAUS1, HELLS, HJURP, HMGB1, HMGB2, HMGB3, HNRNPA2B1, ICMT, ID3, IGFBPL1, IL21R, INTS8, IRX3, ITGA4, KIAA0319, KIF15, KIFC1, KLF10, KLF2,
KPNB1, LIF, LMNB1, MATCAP2, MCM10, MCM2, MCM3, MCM5, MCM6, MDM2, MELK, MFAP2, MKI67, MRPL57, MTERF4, MYBL2, NCAPD3, NCAPG, NDC80, NFKBIA, NUSAP1, P2RX2, PBK, PDLIM7, PGAM5,
PIM1, PKD2, PKM, PKMYT1, PLK4, PNN, PNPLA3, PPIA, PRKACA, PRPS2, PTPRB, RAD51, RAN, RBFA, RBL1, RBM38, RFC2, RFWD3, RGS16, RNASEH2A, RTKN2, RTL8A, RTL8B, RTL8C, RUFY2,
SCD, SFPQ, SKA1, SKIL, SLC12A4, SLC12A7, SLC20A1, SLC33A2, SLC35D2, SMC3, SMPD4, SOCS3, SPATA4, SPC25, SQLE, SRSF3, STIL, STX2, TAF15, TAGLN2, TEDC2, THBS1, TMTC4, TOP2A, TPM4,
TRA2B, TUBA1B, UBE2T, UNG, VPS35L, WDR62, WDR76, WEE1, WNT5A, XIRP1, ZBP1, ZNF217, ZNF276, ZNF354B, ZWINT
